microRNA set: Gm12935
Species: Mus musculus
Database: miEAA, NPInter mature

microRNAs (6):
mmu-miR-190a-5p, mmu-miR-670-3p, mmu-miR-28a-5p, mmu-miR-6539, mmu-miR-190b-5p, mmu-miR-128-3p
